Organism: Candida dubliniensis CD36
Source: Gene Ontology annotations
Aspect: cellular component
Evidence codes: IEA electronic annotation

Genes annotated directly (3):
- VMA5 (H(+)-transporting V1 sector ATPase subunit C): part of, IEA
- VMA2 (H(+)-transporting V1 sector ATPase subunit B): part of, IEA
- VMA7 (H(+)-transporting V1 sector ATPase subunit F): part of, IEA

Further genes annotated to more specific terms (1):
- VMA13 (H(+)-transporting V1 sector ATPase subunit H)

GO term: proton-transporting V-type ATPase, V1 domain
A protein complex that forms part of a proton-transporting V-type ATPase and catalyzes ATP hydrolysis. The V1 complex consists of: (1) a globular headpiece with three alternating copies of subunits A and B that form a ring, (2) a central rotational stalk composed of single copies of subunits D and F, and (3) a peripheral stalk made of subunits C, E, G and H. Subunits A and B mediate the hydrolysis of ATP at three reaction sites associated with subunit A.
Identifier: GO:0033180
Parent terms: is a proton-transporting two-sector ATPase complex, catalytic domain; part of proton-transporting V-type ATPase complex
Child terms with annotated genes: vacuolar proton-transporting V-type ATPase, V1 domain (1)
